Organism: Gallus gallus
Source: miEAA, miRBase Seed family mature

microRNAs (1):
- gga-miR-6670-5p

microRNA set: UGGAAUG
